# CACCUCC

Organism: Rattus norvegicus
Source: miEAA, miRBase Seed family mature

microRNAs (1):
rno-miR-1306-5p
